GO0010898 positive regulation of triglyceride catabolic process
Mus musculus, miEAA, miRWalk GO mature

microRNAs (1):
mmu-miR-124-3p
